Organism: Candida albicans SC5314
Source: Gene Ontology annotations
Aspect: molecular function
Evidence codes: IEA electronic annotation

Genes annotated directly (1):
- OFD1 (oxidative DNA demethylase): enables, IEA

GO term: oxygen sensor activity
Binding to and responding, e.g. by conformational change, to changes in the cellular level of oxygen (O2).
Identifier: GO:0019826
Parent terms: is a molecular sensor activity
